# neuropeptide signaling pathway (GO:0007218)

Organism: Drosophila melanogaster
Source: FlyEnrichr library GO Biological Process GeneRIF
Set type: genes linked to the term through PubMed papers that mention both

Genes (10):
- ap (apterous)
- ban
- foxo (forkhead box, sub-group O)
- Itpr (Inositol 1,4,5,-trisphosphate receptor)
- Lk (Leucokinin)
- NPF (neuropeptide F)
- Nplp1 (Neuropeptide-like precursor 1)
- mTor (mechanistic Target of rapamycin)
- wts (warts)
- yki (yorkie)
